schneckenbecken dysplasia
Caenorhabditis elegans, Alliance of Genome Resources disease annotations

An osteochondrodysplasia that is characterized by hypoplastic iliac bones, hypoplastic vertebral bodies, short ribs and broad long bones, prenatally lethal, has material basis in homozygous or compound heterozygous mutation in the SLC35D1 gene on chromosome 1p31.

Identifier: DOID:0050775
Synonyms: chondrodysplasia, lethal neonatal, with snail-like pelvis; SHNKND; SLC35D1-related disorder
Parent terms: is a osteochondrodysplasia
Evidence codes: IEA electronic annotation

Associated genes (1):
- sqv-7 (UDP-sugar transporter sqv-7): implicated via orthology, IEA based on SLC35D1 (Hsa), Slc35d1 (Mmu)
